# acetylgalactosaminyl-O-glycosyl-glycoprotein beta-1,3-N-acetylglucosaminyltransferase activity

Organism: Mus musculus
Source: Gene Ontology annotations
Aspect: molecular function
Evidence codes: IEA electronic annotation

Catalysis of the reaction: 3-O-N-acetyl-D-galactosalaminyl-[protein] + UDP-N-acetyl-D-glucosamine = 3-O-N-acetyl-beta-D-glucosaminyl-1,3-N-acetyl-D-galactosaminyl-[protein] + UDP. Linkage of the glycan to the protein occurs via the oxygen atom in the side chain of an L-serine or L-threonine residue.

Genes annotated directly (1):
- B3gnt6 (UDP-GlcNAc:betaGal beta-1,3-N-acetylglucosaminyltransferase 6): enables, IEA

Identifier: GO:0047224
Parent terms: is a acetylglucosaminyltransferase activity; is a catalytic activity, acting on a glycoprotein
